Organism: Homo sapiens
Source: ChEA3, GTEx co-expression library
Content: the 300 genes whose expression follows the factor's most closely across GTEx samples

Co-expressed genes (300):
TGFB1I1, KCNMB1, MRGPRF, PLEKHO1, PDLIM7, MANBAL, ILK, RANBP3, DCP1B, SELENOM, ACTN1, TSPAN2, CNN1, MYL9, SMTN, UNC45A, CACNA1H, TNRC18, MYL6, LMOD1, DPF2, MARVELD1, ARHGEF25, WDR1, HS1BP3,
MYLK, PPP1R12C, RIC8A, MRGPRF-AS1, ATP8B2, TRMT61A, RNF216, TMEM200B, JAZF1, MYH11, CCDC102A, CSRP1, UBE2I, FBXL22, PPP1R12A, IGHMBP2, CORO1C, RANGRF, TLN1, NME4, ZYX, SLC39A13, KANK2, FLNA, LPP,
CREB3, BAG2, KCNMA1, SAE1, TPD52L2, RNASEH2C, PRUNE2, ADARB1, PGM5, CALD1, MSRB3, MYADM, COL6A1, TNFSF12, MOB2, SRF, METTL24, SH3BGRL, EMILIN1, RRAS, USP3-AS1, RABAC1, RBPMS, SYDE1, IRAG1,
MED22, TES, REEP1, C11orf68, THAP8, ACD, COL6A2, KLHL42, TMEM9B, ARMC9, DBN1, PCSK7, TAGLN, DENND2B, PALLD, KCNQ4, ATP2B4, NSMCE1, BRK1, SETD1B, RAB34, MCRIP1, RNF25, FAAP20, MYOCD,
PTMS, CC2D2A, PARVA, ACTB, RAB23, GPR161, DMWD, CAPZB, RNF216-IT1, SPOP, PPP1R14A, SPACA6, VCL, AFAP1, RPP21, PHF19, CNPY4, BCL9, INPP5A, ANTXR2, RNF26, MUS81, DPYSL3, SSC5D, MNT,
IGSF9B, DSTN, RASL12, ADAM33, SCMH1, JAM3, ACTG2, LZTS2, TBL1X, ENTREP3, ACTN1-DT, BCL7C, HNRNPLL, DHX35, FOXP1, ACTA2, ADH5, LIMS2, TWSG1, RNF216P1, KIAA0753, TPM2, BCORL1, S1PR3, EMP3,
SMIM10, CDIPT, CAVIN3, CCDC107, PDE5A, THOC5, CZIB, ROR2, RASSF3, LSM11, IFT52, TBC1D1, DACT3, AXL, TEAD3, AIP, TPCN2, WNT5B, FERMT2, DORIP1, CACNA1C, MRTFA, CEP89, WIZ, NME7,
ESS2, ALDH1B1, PHF13, PDZRN3, LOXL1-AS1, MXRA7, TAF6, SPEG, DAPK3, ZNF71, COL4A5, HSD17B4, RAP1A, DIXDC1, ZNF174, COL4A6, MYH14, ZC4H2, ZNF668, ZNF48, MIR497HG, RTL3, RSU1, ACTA2-AS1, SLMAP,
PRAF2, AP4M1, NPR2, LINC01798, CCND2-AS1, LINC01278, TCEAL4, FOXF2, MEIS1, LINC00857, SUPT3H, GLI2, NAB2, PDCD7, TPBG, PIP5K1C, SYNM, VIPAS39, BFSP1, DDX50, SERTAD4-AS1, SPECC1L, KIAA1217, THAP3, HMGN4,
TCEAL1, HOXB2, SLX9, AKT3, PBX1, RTL8A, MRGPRD, ZNF500, TSSC4, CNKSR1, CCDC47, RAMP1, STX8, IFT81, FZD7, SLC26A10P, RRP8, LAT, RBM42, ADAMTSL1, NKX6-1, HACD4, PARP16, AAR2, PTGR2,
HAND2, KIF7, TMSB15B, SF3A2, CSPG4, HOXA11, PKN1, MCCC2, ZC3H10, KCTD10, RABGGTB, PPP1R12B, OSBPL5, SARM1, GTF2A1L, C8orf88, SEMA3A, HTR1B, GJC1, TSPYL3, SUPT20HL2, MEIS2, NFATC4, NT5DC3, STX2,
STON1, SUPT20HL1, PCDH7, CACNB2, PYGB, JMJD8, LYRM4-AS1, INTS11, KIAA0319L, ATL3, C1GALT1C1L, NXNL2, SORBS1, AP1M1, MBD5, PNMA1, ZNF503, RTL8B, NRP2, CTPS1, PTGIS, ITGA5, ERMP1, SPNS1, COL5A1

Transcription factor: SNAPC2 (small nuclear RNA activating complex polypeptide 2)
